Phenotype: resistance to chemicals: increased (sulfathiazole)
Species: Saccharomyces cerevisiae S288C
Database: Saccharomyces Genome Database phenotype annotations
Parent terms: is a resistance to chemicals: increased

Genes whose perturbation gives this phenotype (1):
- TRP2 (anthranilate synthase TRP2): null, classical genetics PMID:16112818
